DrugBank Drug Targets
Organism: Homo sapiens
Source: Harmonizome
Sets of proteins targeted by drugs by manual literature curation

## 4,4'-PROPANE-2,2-DIYLDIPHENOL
Genes: ESRRG

## BIS-1,2-{[(Z)-2CARBOXY-2-METHYL-1,3-DIOXANE]-5-YLOXYCARBONYL}-PIPERAZINE
A dioxanecarboxylic acid that has formula C18H26N2O12. (Chemical Entities of Biological Interest Ontology, CHEBI_41643)
Genes: APCS

## 4-chloro-N-[(2S)-2-methyl-2,3-dihydro-1H-indol-1-yl]-3-sulfamoylbenzamide
Genes: CA2

## RPI-78M
Genes: CHRNA10, CHRNA2, CHRNA4, CHRNA7, CHRNA9, CHRNB2

## Cysteine-S-Acetamide
Genes: OAS1, RNASE1

## N-(3-Phenyl-2-Sulfanylpropanoyl)Phenylalanylalanine
Genes: MME

## Arginineamide
Genes: KCNA4

## 2-(4-HYDROXY-PHENYL)BENZOFURAN-5-OL
Genes: ESR2

## 6-CHLORO-3-(DICHLOROMETHYL)-3,4-DIHYDRO-2H-1,2,4-BENZOTHIADIAZINE-7-SULFONAMIDE 1,1-DIOXIDE
Genes: CA2

## methyl L-phenylalaninate
An alpha-amino acid ester that is the methyl ester of L-phenylalanine. (Chemical Entities of Biological Interest Ontology, CHEBI_49339)
Genes: F2

## 3-(HYDROXYMETHYL)-1-METHYL-5-(2-METHYLAZIRIDIN-1-YL)-2-PHENYL-1H-INDOLE-4,7-DIONE
Genes: NQO1

## Phosphoric Acid-2'-[2'-Deoxy-Uridine]Ester-5'-Guanosine Ester
Genes: RNASE1

## Lactose
Genes: GLT6D1, GLTP

## N2-({[(4-Bromophenyl)Methyl]Oxy}Carbonyl)-N1-[(1s)-1-Formylpentyl]-L-Leucinamide
Genes: CTSK

## Thieno[2,3-B]Pyridine-2-Carboxamidine
Genes: PLAU, PRSS1

## 5-ETHYL-3-METHYL-1,5-DIHYDRO-4H-PYRAZOLO[4,3-C]QUINOLIN-4-ONE
Genes: CHEK1

## [2-(5-MERCAPTO-[1,3,4]THIADIAZOL-2-YLCARBAMOYL)-1-PHENYL-ETHYL]-CARBAMIC ACID BENZYL ESTER
A thiadiazole that has formula C19H18N4O3S2. (Chemical Entities of Biological Interest Ontology, CHEBI_43401)
Genes: MMP3

## (S)-2-((S)-3-ISOBUTYL-2,5-DIOXO-4-QUINOLIN-3-YLMETHYL-[1,4]DIAZEPAN-1YL)-N-METHYL-3-NAPHTALEN-2-YL-PROPIONAMIDE
Genes: ITGAL

## (2Z,3E)-2,3'-BIINDOLE-2',3(1H,1'H)-DIONE 3-{O-[(3R)-3,4-DIHYDROXYBUTYL]OXIME}
Genes: CAMK2A, CDK16

## AC-(D)PHE-PRO-BOROLYS-OH
Genes: F2

## (1R,2R)-N-(2-AMINOETHYL)-2-{[(4-METHOXYPHENYL)SULFONYL]METHYL}CYCLOHEXANECARBOXAMIDE
Genes: CTSK

## (Hydroxyethyloxy)Tri(Ethyloxy)Octane
Genes: CLPS, PNLIP, RHO

## Phosphomethylphosphonic Acid Guanosyl Ester
Genes: CANT1

## Nitrofurantoin
An imidazolidine-2,4-dione that is hydantoin substituted at position 1 by a (5-nitro-2-furyl)methylene]amino group. An antibiotic that damages bacterial DNA. (Chemical Entities of Biological Interest Ontology, CHEBI_71415)
Genes: ABCG2, POR

## Methyl Methylsulfinylmethyl Sulfide
Genes: FKBP1A

## FTY 720
Genes: S1PR5

## 4-Methyl-Histidine
Genes: ACTA1

## 5-[(3R)-3-(5-methoxy-2',6'-dimethylbiphenyl-3-yl)but-1-yn-1-yl]-6-methylpyrimidine-2,4-diamine
Genes: DHFR

## substance P
Genes: BCHE, CYP19A1, PTGS2

## N-Cyclohexyl-N'-(Propyl)Phenyl Urea
Genes: EPHX2

